cellular response to corticosterone stimulus (GO:0071386)
Mus musculus, miEAA, GO Annotations indirect mature

microRNAs (1):
- mmu-miR-224-5p
